Organism: Mus musculus
Source: miEAA, GO Annotations indirect mature

microRNAs (3):
- mmu-miR-205-5p
- mmu-miR-301b-3p
- mmu-miR-362-5p

microRNA set: regulation of synaptic vesicle transport (GO:1902803)
